Mosaic corneal dystrophy
Homo sapiens, Human Phenotype Ontology gene annotations

Identifier: HP:0007836
Parent terms: is a Corneal dystrophy

Genes with this phenotype in their diseases (1):
- CHRDL1 (chordin like 1): isolated congenital megalocornea (OMIM:309300)
